tRNA(Ile)-lysidine synthase activity
Escherichia coli K-12, Gene Ontology annotations

Catalysis of the reaction: ATP + cytidine(34) in tRNA(Ile2) + L-lysine = AMP + diphosphate + H+ + lysidine(34) in tRNA(Ile2). This modification converts both the codon specificity of tRNA(Ile) from AUG to AUA and its amino acid specificity from methionine to isoleucine.

Identifier: GO:0032267
Synonyms: tRNA(Ile)-2-lysyl-cytidine synthase activity; tRNA(Ile)-lysidine synthetase activity
Parent terms: is a ligase activity, forming carbon-nitrogen bonds; is a catalytic activity, acting on a tRNA
Aspect: molecular function
Evidence codes: IBA biological aspect of ancestor; IDA direct assay; IEA electronic annotation

Genes annotated directly (1):
- tilS (tRNA(Ile)-lysidine synthetase): enables, IDA PMID:14527414; IEA; IBA
